Organism: Sus scrofa
Source: Gene Ontology annotations
Aspect: molecular function
Evidence codes: IBA biological aspect of ancestor; IEA electronic annotation; ISS sequence or structural similarity

Genes annotated directly (2):
- AMBP (alpha-1-microglobulin/bikunin precursor): enables, IEA; ISS; IBA
- SLPI (secretory leukocyte peptidase inhibitor): enables, IEA; ISS; IBA

Genes annotated directly: enables, IEA (70):
WFIKKN1, A0A5G2R112, FSTL1, PAPLN, SPOCK1, KAZALD1, SMOC2, A0A8W4FGP6, SPOCK2, TMEFF1, APLP2, SLCO5A1, SLCO2B1, HTRA3, SPARCL1, IGFBPL1, SERPINB13, SERPINB6, SPINK4, CFI, A2M, COL28A1, LOC100739218, SLCO4A1, ITIH3,
LOC100156325, TFPI, EPPIN, SERPINC1, SLCO6A1, A0A8W4FJW5, PTI, WFIKKN2, SPINK1, A0A8W4FFV3, SERPINF2, SLCO2A1, SLCO1C1, SLCO3A1, SPINK8, FSTL5, RECK, AGRN, WFDC8, SPARC, CPAMD8, IGFBP7, CRIM1, C6, COL7A1,
FSTL4, ITIH4, SLCO1B2, HTRA1, ITIH5, ITIH2, ITIH1, SPINK2, A0A287AZ32, FSTL3, FURIN, FST, SLCO1A2, SLCO4C1, SMOC1, SPOCK3, COL6A3, SPINK13, APP, TMEFF2

Genes annotated directly: enables, IEA; IBA (45):
P16708, LOC110261633, SERPINB5, SERPINI2, SERPINE1, SERPINE2, SERPINB1, UPTI, LOC100153783, TFPI2, SERPINA1, SERPINI1, SPINT1, SERPINB2, LOC110261636, SERPINE3, SERPINB12, SERPINB10, F1SCC9, SERPINF1, SERPINA3-2, SERPINA4, SERPING1, LOC106504546, A0A287AT48,
SERPINA5, UABP-2, SERPINB11, SPINT2, F1SCC7, A0A286ZYZ5, SERPINA11, SPINT3, LOC100158011, SERPINH1, LOC110261637, SERPINB9, SERPIND1, SERPINB7, SERPINA7, SPINK9, SERPINB8, SERPINA6, AGT, LOC396685

Genes annotated directly: enables, IBA (15):
- A0A286ZXF4
- SPAI-2 (sodium/potassium ATPase inhibitor SPAI-2)
- LOC100512873 (antileukoproteinase)
- PI3 (peptidase inhibitor 3)
- WFDC10AL
- HRG (histidine rich glycoprotein)
- WFDC5 (WAP four-disulfide core domain 5)
- WFDC10B (WAP four-disulfide core domain 10B)
- MANSC4 (MANSC domain containing 4)
- A0A287AKL9
- A0A5G2RMR0
- WAP-3 (elafin family member)
- WAP (whey acidic protein)
- A0A287B8V2
- A0A287B396

Genes annotated directly: enables, IBA; IEA (6):
SPINK5, WFDC2, SPINK7, SPINK14, LOC146405819, PCSK1N

GO term: serine-type endopeptidase inhibitor activity
Binds to and stops, prevents or reduces the activity of a serine-type endopeptidase.
Identifier: GO:0004867
Parent terms: is a endopeptidase inhibitor activity
